Transcription factor: PURB (purine rich element binding protein B)
Species: Homo sapiens
Database: TransmiR v3, ChIP-seq

Level 1: binding at a predicted promoter (1):
hsa-mir-12136
